Curated Gene Ontology annotations of one organism
Evidence codes: ISS sequence or structural similarity

mitochondrial inner membrane (cellular component, GO:0005743)
- MT-CYB (Cytochrome b): located in, ISS

Organism: Panthera tigris sumatrae
